negative regulation of compound eye retinal cell programmed cell death
Drosophila melanogaster, Gene Ontology annotations

Any process that stops, prevents, or reduces the frequency, rate or extent of programmed cell death that occurs in the compound eye retina.

Identifier: GO:0046673
Parent terms: is a regulation of compound eye retinal cell programmed cell death; is a negative regulation of retinal cell programmed cell death
Regulates: negatively regulates compound eye retinal cell programmed cell death
Aspect: biological process
Evidence codes: IMP mutant phenotype

Genes annotated directly (7):
- Galphaq (G protein alpha subunit q): involved in, IMP PMID:15014127
- Egfr (Epidermal growth factor receptor): involved in, IMP PMID:15511643
- norpA (no receptor potential A): involved in, IMP PMID:14724249
- Ras85D (Ras oncogene at 85D): involved in, IMP PMID:15511643
- Apc (APC-like): involved in, IMP PMID:9657150
- Diap1 (Death-associated inhibitor of apoptosis 1): involved in, IMP PMID:16485033
- ninaE (neither inactivation nor afterpotential E): involved in, IMP PMID:15014127
